Compound: PD231849
Species: Homo sapiens
Database: Probes & Drugs

Targets (5):
- AMPC: biochemical pActivity 5.3
- LMNA (lamin A/C): biochemical pActivity 4.8
- TGR: biochemical pActivity 4.4
- RORC (RAR related orphan receptor C): biochemical pActivity 4.45
- HPGD (15-hydroxyprostaglandin dehydrogenase): biochemical pActivity 5.45
